Organism: Homo sapiens
Source: Harmonizome dataset HMDB Metabolites of Enzymes
Set type: metabolite
Association: protein-metabolite associations by manual literature curation
Measurement: association by literature curation

Genes (34):
CES1 MOGAT2 APOA4 LPL APOB DGAT2 APOA1 PNPLA4 CEL APOC3 PNPLA3 LIPF PNLIP MOGAT3 PNLIPRP2 CD36 MGLL PLB1 MOGAT1 LIPG P4HB LIPE CETP APOE CPT1B
LIPA PNLIPRP1 CPT1A APOA5 MTTP SLC27A1 DGAT1 CPT2 LIPC

Gene list: TG(20:5(5Z,8Z,11Z,14Z,17Z)/20:1(11Z)/22:5(7Z,10Z,13Z,16Z,19Z))
Link: http://www.hmdb.ca/metabolites/HMDB55730
